# NEURODEVELOPMENTAL DISORDER WITH EPILEPSY AND HYPOPLASIA OF THE CORPUS CALLOSUM

Organism: Homo sapiens
Source: Rat Genome Database disease ontology annotations
Evidence codes: IAGP association of genotype and phenotype

Genes annotated directly (2):
- LNPK (lunapark, ER junction formation factor): IAGP from ClinVar; IAGP from OMIM; IAGP from ClinVar PMID:25741868
- LNP1 (leukemia NUP98 fusion partner 1): IAGP from ClinVar

Identifier: DOID:9009221
Synonyms: LNPK-RELATED CONDITION; NEDEHCC
Parent terms: is a epilepsy; is a Agenesis of Corpus Callosum; is a Neurodevelopmental Disorders
